GO term: sensory perception of sound
Species: Xenopus tropicalis
Database: Gene Ontology annotations
Description: The series of events required for an organism to receive an auditory stimulus, convert it to a molecular signal, and recognize and characterize the signal. Sonic stimuli are detected in the form of vibrations and are processed to form a sound.
Identifier: GO:0007605
Synonyms: hearing; perception of sound
Parent terms: is a sensory perception of mechanical stimulus
Child terms with annotated genes: detection of mechanical stimulus involved in sensory perception of sound (5)
Aspect: biological process
Evidence codes: IBA biological aspect of ancestor; IEA electronic annotation; ISS sequence or structural similarity

Genes annotated directly (1):
- spns2 (spinster homolog 2): acts upstream of or within, ISS

Genes annotated directly: acts upstream of or within, IEA (9):
clrn2 clrn3 cdc14a clrn1 grxcr1 myo7a tecta pcdh15 otosl

Genes annotated directly: acts upstream of or within, IEA | involved in, IBA (5):
grxcr2, myo3a, otos, ush1c, ush1g

Genes annotated directly: involved in, IBA (17):
adgrv1 cabp4 coch col11a2 homer2 impdh2 lhfpl3 lhfpl4 myo1a myo3b otof pdzd7 slc26a5 tmie usp53 whrn XB5918805

Further genes annotated to more specific terms (5):
chrna10, LOC116411739, ptprq, tmc1, tmc2l
